Relations of Homo sapiens PAIP2 in MSigDB transcription factor motif sets, through Pathway Commons

PAIP2 has its expression controlled by ELK1; FOXA1; FOXI1; FOXJ1; FOXO4; GABPA; GABPB2; GTF3A; IRF1; LEF1; MAX; MYC; NRF1; PAX5; POU2F1; SP1.